Organism: Bos taurus
Source: Gene Ontology annotations
Aspect: biological process
Evidence codes: IEA electronic annotation

Genes annotated directly: involved in, IEA (9):
NFKB2, TRAF2, RELA, TRAF6, BTRC, MAP3K14, AMFR, TAB3, TAB2

GO term: non-canonical NF-kappaB signal transduction
An intracellular signaling cassette characterized by the NIK-dependent processing and activation of NF-kappaB. Begins with activation of the NF-kappaB-inducing kinase (NIK), which in turn phosphorylates and activates IkappaB kinase alpha (IKKalpha). IKKalpha phosphorylates the NF-kappa B2 protein (p100) leading to p100 processing and release of an active NF-kappaB (p52). The non-canonical NF-kappaB signaling pathway is generally activated by ligands of the TNF receptor superfamily, including lymphotoxin beta (LTB), CD40, OX40, RANK, TWEAK and B cell-activating factor (BAFF).
Identifier: GO:0038061
Synonyms: NIK-IKK kinase cascade; NIK-IKK signaling pathway; NIK-IKK-alpha cascade; NIK/NF-kappaB cascade; NIK/NF-kappaB signal transduction; NIK/NF-kappaB signaling
Parent terms: is a intracellular signaling cassette
